Organism: Homo sapiens
Source: ChEA3 tissue library, ovary
Content: genes co-expressed with the factor in samples of this tissue

Co-expressed genes (300):
RIF1 BIRC6 USP34 USP9X PLCG2 GOLGB1 AHNAK PHIP MYO9A ZBED6 LRBA ARHGEF12 RBM12B BRWD1 HAPSTR1 INO80D VCPIP1 ZBTB37 ATM ASH1L GTF2I ZYG11B PHF3 TAOK1 SPG11
SCAF11 SETX FGD4 ZNF616 WDR7 ZNF33A VPS13C DDX6 ZNF106 ZNF678 MACF1 NEK4 ZNF543 MAP3K2 SNTB2 ZFX RLIM FEM1B FNIP1 ZNF451 PTAR1 ZNF292 RICTOR ZNF81 ZNF100
RESF1 UBR2 WAPL SFT2D2 MAP9 SMAD2 RP11-308D16.1 PCM1 RP11-9J18.1 RO60 SYNE2 ZNF268 ZNF518A PATJ FAM135A H1-2 BNIP3P42 ZNF528 TNKS REV3L H3C2 H1-4 TAF1 SP3 SCAI
TFEC CREB1 PLLP CAND1 DMXL1 MTCYBP32 RP11-93M12.1 PBRM1 PPP1R9A MAP3K1 ZNF808 ALMS1 ELK4 BAZ2B AKAP9 MIB1 CLOCK ZBTB10 PLXDC2 ARID2 ZMYM2 ZNF800 FRYL BLTP1 APPL1
BMPR2 ZBTB44 H2BC5 CRYBG3 ZNF680P1 ELF2 DENND1B ZNF254 DYRK2 FBXL4 CTD-2245F17.3 PEAK1 ZNF606 ZNF280D WDFY3 RP11-453E17.4 ITGA1 REST ALG10B KMT2C DICER1 CEP350 HERC1 SLC5A3 DOP1A
EDEM3 ARHGAP5 TTC3 VPS50 ZNF772 MTND2P2 DDX60L AC003989.3 MON2 IQGAP1 PCMTD1 MTND5P19 DNAJC10 KANSL1L AP000769.1 ZNF84 CAPN7 PRR14L SMCHD1 TP53BP1 RP11-437B10.1 CD2AP ZMYM4 UBN2 H1-3
NHLRC2 TRAPPC8 DOCK7 POU2F1 TRIP11 RP11-618P13.1 PIAS2 ZNF43 KDM6A ZNF91 MED13 ZNF493 FNBP1L TRIP12 H2AC14 OSBPL8 GOLM2 UTRN PIK3CA CTC-303L1.1 ZDHHC17 MAN1A2 RP11-627K11.3 KDM3B PURB
RP11-272L13.4 H2BC13 BNIP3P8 ZNF780B AC010150.1 ZBTB41 RP11-235P11.1 ZNF770 STRN JMY ZNF148 RALGAPA1 MOB1A ATAD2B ZNF107 H2BC14 KIAA0232 DIP2B ZNF37A HIVEP1 CEP68 N4BP2 ZNF805 LCLAT1 RAB3GAP2
RP11-561C5.4 RABGAP1 LILRP2 SF3B1 UHMK1 RP11-451F14.1 AGO3 H2BC4 TTC21B ZNF322 RP11-108N13.1 EIF2AK2 FRG1KP RP4-633I8.3 GALNT1 LPP TRBV5-1 PSMA2P1 ZNF737 VPS13D OR52U1P MGAT4A RP11-160A9.3 EPC1 MFAP1P1
AL365202.1 TCF12 MORC3 NPAT IREB2 ICE1 ABRAXAS1 ZNF704 RLF FHIP2A PBX1 ZSWIM5P3 PPEF2 ZNF644 ZFY PTPN14 DDX18P5 SHPRH RP11-424E7.6 SCAPER H2BC12 HACD4 POMK MSH6 XIAP
RASA2 HOMER2 ANKRD30BL GS1-531I17.2 CBX5 SAMD9 RP3-343K2.4 ATRN NCKAP1 APOOP3 CFAP97 MTCO2P21 ZNF680 SECISBP2L ZNF441 THUMPD1 EPG5 REV1 ODF2L ANKIB1 TRIM38 STAG1 GS1-124K5.10 HTR2A ARL14EPL
SPAST RP11-136I14.3 ZC3H11A PUS7L PABPC1P9 MYO5C RBISP2 EEA1 BCLAF1 BNIP3P40 BMPR1A PHC3 ZNF160 FBXO21 AFG2A TAFA5 FAM241A PDS5A ZNF24 SPANXN5 SNRPGP18 CTD-2566J3.2 TRAPPC11 DUSP21 AC002429.4

Transcription factor: MGA (MAX dimerization protein MGA)
